regulation of appetite
Bos taurus, Gene Ontology annotations

Any process which modulates appetite, the desire or physical craving for food.

Identifier: GO:0032098
Parent terms: is a regulation of biological quality; part of response to nutrient levels
Child terms with annotated genes: negative regulation of appetite (11); positive regulation of appetite (4)
Aspect: biological process
Evidence codes: IEA electronic annotation; ISS sequence or structural similarity

Genes annotated directly (4):
- AGRP (agouti related neuropeptide): involved in, IEA; ISS
- SCT (secretin): involved in, IEA; ISS
- NOD2 (nucleotide binding oligomerization domain containing 2): involved in, ISS
- PTER (phosphotriesterase related): involved in, ISS; IEA

Genes annotated directly: involved in, IEA (4):
- A0AAA9SBU1
- CHRNA3 (cholinergic receptor nicotinic alpha 3 subunit)
- HTR4 (5-hydroxytryptamine receptor 4)
- POMC (proopiomelanocortin)

Further genes annotated to more specific terms (14):
- BBS2 (Bardet-Biedl syndrome 2)
- BBS4 (Bardet-Biedl syndrome 4)
- CARTPT (CART prepropeptide)
- GDF15 (growth differentiation factor 15)
- GFRAL (GDNF family receptor alpha like)
- GHRL (ghrelin and obestatin prepropeptide)
- INS (insulin)
- LEP (leptin)
- MC4R (melanocortin 4 receptor)
- MKKS (MKKS centrosomal shuttling protein)
- NENF (neudesin neurotrophic factor)
- NPY (neuropeptide Y)
- OR4M1 (olfactory receptor family 4 subfamily M member 1)
- SPX (spexin hormone)
